retinitis pigmentosa 47
Xenopus tropicalis, Alliance of Genome Resources disease annotations

A retinitis pigmentosa that has material basis in mutation in the SAG gene on chromosome 2q37.

Identifier: DOID:0110369
Synonyms: RP47
Parent terms: is a retinitis pigmentosa
Evidence codes: IEA electronic annotation

Associated genes (1):
- sag (S-antigen visual arrestin): implicated via orthology, IEA based on SAG (Hsa)
